# MAPK signaling pathway

Organism: Rattus norvegicus
Source: miEAA, KEGG mature

microRNAs (46):
- rno-let-7a-5p
- rno-let-7d-5p
- rno-let-7i-5p
- rno-miR-1-3p
- rno-miR-10b-5p
- rno-miR-124-3p
- rno-miR-132-3p
- rno-miR-133a-5p
- rno-miR-134-5p
- rno-miR-143-3p
- rno-miR-146a-5p
- rno-miR-150-5p
- rno-miR-17-5p
- rno-miR-181a-5p
- rno-miR-18a-5p
- rno-miR-193b-3p
- rno-miR-199a-5p
- rno-miR-19b-3p
- rno-miR-200a-3p
- rno-miR-203a-3p
- rno-miR-206-3p
- rno-miR-21-5p
- rno-miR-212-3p
- rno-miR-214-3p
- rno-miR-24-3p
- rno-miR-27a-3p
- rno-miR-290
- rno-miR-29a-3p
- rno-miR-29b-3p
- rno-miR-30a-5p
- rno-miR-30b-5p
- rno-miR-30c-5p
- rno-miR-320-3p
- rno-miR-322-5p
- rno-miR-331-3p
- rno-miR-335
- rno-miR-34a-3p
- rno-miR-34a-5p
- rno-miR-350
- rno-miR-351-3p
- rno-miR-376b-5p
- rno-miR-378a-3p
- rno-miR-494-3p
- rno-miR-499-5p
- rno-miR-99a-5p
- rno-miR-9a-5p
